Organism: Gallus gallus
Source: Gene Ontology annotations
Aspect: molecular function
Evidence codes: IBA biological aspect of ancestor

Genes annotated directly (1):
- DPYD (dihydropyrimidine dehydrogenase): enables, IBA

GO term: uracil binding
Binding to uracil.
Identifier: GO:0002058
Parent terms: is a pyrimidine nucleobase binding
